Gene list: NCI-H748
Species: Homo sapiens
Database: Harmonizome dataset COSMIC Cell Line Gene CNV Profiles
Description: disease: carcinoma; classic small cell lung cancer (lung primary) (Cell Line Ontology, CLO_0008115)
Set type: cell line
Association: gene-cell line associations by copy number variation of gene across cell lines
Measurement: copy number variation by microarray

High copy number (354):
ARTN DMAP1 B4GALT2 IPO13 SLC6A9 C1orf210 KLF17 DPH2 ERI3 CCDC24 KC6 ATP6V0B TMEM125 EBNA1BP2 FOXJ3 HYI MPL PTPRF TIE1 KDM4A-AS1 MED8 MTUS2 KDM4A PPIH CFAP144
CDC20 MTUS2-AS1 PPCS SZT2 ZMYND12 GUCA2A GUCA2B SLC46A3 CCDC30 UBL3 ST3GAL3 SLC7A1 YBX1 RIMKLA ELOVL1 SLC2A1-DT LNX2 RPL21 TEX26-AS1 FLT3 HSPH1 SLC2A1 PARP4 ERMAP ZAR1L
MTIF3 B3GLCT MIR2276 RNF17 GTF3A SPATA13 GSX1 RXFP2 ALOX5AP C1orf50 P3H1 SPATA13-AS1 AMER2 SNORD102 GPR12 KATNAL1 LINC00426 POMP SHISA2 LOC100129924 ZNF691 POLR1D CLDN19 USP12 TEX26
NUP58 RASL11A LINC00544 PABPC3 RNF6 CDK8 TPTE2P6 C1QTNF9 LINC00297 MEDAG HMGB1 FRY SVBP PAN3-AS1 ATP12A TPTE2P1 MTMR6 LINC00398 CPAP N4BP2L2-IT2 HIVEP3 BRCA2 ATP5F1EP2 MICOS10P1 ATP8A2
N4BP2L1 N4BP2L2 EDN2 PDX1 SNORA27 CDX2 LINC00423 STARD13-AS PDS5B KL STARD13 MIR30E MIR30C1 MACF1 NFYC SLFNL1-AS1 RIMS3 CTPS1 SLFNL1 SCMH1 KCNQ4 CITED4 EXO5 SNORA55 ZFP69
PPIEL ZFP69B ZNF684 PABPC4 COL9A2 SMAP2 HEYL ZMPSTE24 NT5C1A BMP8A PPT1 TMCO2 RLF HPCAL4 CAP1 MFSD2A OXCT2 PPIE BMP8B TRIT1 LRRC14B NSUN2 PLEKHG4B SRD5A1 EXOC3-AS1
NKD2 UBE2QL1 SLC12A7 IRX2-DT CCDC127 IRX2 PDCD6 SDHA CLPTM1L IRX4 MIR4635 MIR4457 LOC100506688 AHRR TPPP SLC9A3-OT1 MIR4454 SLC6A19 LINC02145 EXOC3 SLC9A3 MED10 CEP72 MIR4456 NDUFS6
MIR4277 TRIP13 MRPL36 LOC100996325 LPCAT1 SLC6A18 SLC6A3 IRX1 ADAMTS16 CFAP90 LOC728613 TERT SDHAP3 FASTKD3 MARCHF6 ATPSCKMT MTRR CMBL CCT5 ROPN1L ROPN1L-AS1 DAP ANKRD33B ZDHHC11 BASP1-AS1
C5orf22 MIR4458 LOC729506 DROSHA MIR4636 TARS1 SNORD123 SUB1 MARCHF11 RETREG1 RXFP3 CARD6 TTC33 RPL37 BASP1 LOC340113 LOC100506548 SNORD72 ZNF622 NPR3 TAS2R1 SEMA5A PRKAA1 PLCXD3 MROH2B
C1QTNF3 SLC45A2 MYO10 AMACR PTGER4 LOC401177 C7 C9 GDNF-AS1 FYB1 MIR4637 EGFLAM-AS4 EGFLAM EGFLAM-AS2 GDNF CPLANE1 LIFR SLC1A3 DAB2 DNAH5 SPEF2 RICTOR OTULINL C6 WDR70
ANKH NUP155 LOC100130744 MIR3650 IL7R ANXA2R LOC100132356 TRIO HMGCS1 LOC153684 CAPSL LOC100506639 NIPBL RIMOC1 OSMR FBXO4 ZBTB35 OXCT1 LOC646719 CCL28 GHR LOC648987 SKP2 FBXL7 CCDC152
RANBP3L UGT3A2 LMBRD2 UGT3A1 MIR580 SELENOP MRPS30 TMEM267 PAIP1 C5orf34 RAI14 DNAJC21 AGXT2 TTC23L FGF10 PRLR HCN1 RAD1 BRIX1 NNT LOC340107 GALNT13 EEF1DP3 LOC100144595 LATS2
IFT88 FGF9 IL17D LINC00424 XPO4 EEF1AKMT1 TNFRSF19 SAP18 SACS-AS1 LINC00327 SGCG SACS SKA3 ZDHHC20 MICU2 MIPEPP3 BASP1P1 KCNJ3 C1QTNF9B FLT1 PCOTH PAN3 WASF3 ANKRD20A19P USPL1
MIPEP TENT4A MIR4278 LOC442132 BRD9 ADCY2 ZFR MIR4279 MTMR12 ADAMTS12 LOC285692 PDZD2 GOLPH3 CTNND2 LSP1P3 CDH6 PRDM9 CDH10 PMCHL1 CDH9 GUSBP1 CDH12 CDH18 IGHG1 IGHE
IGHD ADAM6 FAM30A LINC00226

Low copy number (3):
- PSG4 (pregnancy specific beta-1-glycoprotein 4)
- LOC284344 (uncharacterized LOC284344)
- ALG1L2 (ALG1 chitobiosyldiphosphodolichol beta-mannosyltransferase like 2)
